RMDVR
Caenorhabditis elegans, Alliance of Genome Resources curated wild-type expression

Ring motor neuron/interneuron, many synapses

Identifier: WBbt:0005029
Parent terms: is a lateral ganglion right neuron; is a RMD; is a head neuron; is a embryonic cell

Genes expressed here (62):
- ceh-39 (Homeobox protein ceh-39): (L4 larva Ce, in situ reporter) PMID:32814896
- srr-3 (Gustatory receptor): (Nematoda Life Stage, in situ reporter) PMID:29293491
- unc-7 (Innexin;Innexin unc-7): (Nematoda Life Stage, in situ reporter) PMID:19621339
- lin-41 (Protein lin-41): (Nematoda Life Stage, expression assay) PMID:35622497
- ace-4 (Carboxylic ester hydrolase): (Nematoda Life Stage, in situ reporter) PMID:26705699
- zfh-2 (Zinc Finger and Homeobox;Zinc finger homeobox protein 4;Zinc finger protein): (L4 larva Ce, expression assay) PMID:32814896
- ceh-82 (Homeobox domain-containing protein): (L4 larva Ce, in situ reporter) PMID:32814896
- dop-6 (G-protein coupled receptors family 1 profile domain-containing protein): (Nematoda Life Stage, in situ reporter) PMID:27984591; (Nematoda Life Stage, in situ reporter) PMID:33378642
- ser-1 (G-protein coupled receptors family 1 profile domain-containing protein): (Nematoda Life Stage, in situ reporter) PMID:16890216
- acc-1 (Acetylcholine-gated chloride channel subunit acc-1;Ligand-gated ion channel 50): (Nematoda Life Stage, in situ reporter) PMID:26705699
- lgc-51 (Ligand-Gated ion Channel): (Nematoda Life Stage, in situ reporter) PMID:34388373
- C15C8.4 (Alpha-2-macroglobulin RAP C-terminal domain-containing protein): (Nematoda Life Stage, in situ reporter) PMID:33378642
- ceh-32 (Homeobox protein ceh-32): (L4 larva Ce, expression assay) PMID:32814896
- msi-1 (RNA-binding protein Musashi homolog 1): (Nematoda Life Stage, in situ reporter) PMID:24630719
- src-1 (Tyrosine protein-kinase src-1): (Nematoda Life Stage, in situ reporter) PMID:12527374
- magi-1 (Guanylate kinase;Membrane-associated guanylate kinase, WW and PDZ domain-containing protein 2;PDZ domain-containing protein): (Nematoda Life Stage, immunohistochemistry) PMID:19242552
- ceh-41 (Homeobox domain-containing protein): (L4 larva Ce, in situ reporter) PMID:32814896
- ceh-6 (Homeobox protein ceh-6): (Nematoda Life Stage, immunohistochemistry) PMID:11171402; (L4 larva Ce, in situ reporter) PMID:32814896
- lgc-52 (Ligand-gated ion channel 50): (Nematoda Life Stage, in situ reporter) PMID:34388373
- unc-8 (Degenerin unc-8): (Nematoda Life Stage, in situ reporter) PMID:33378642
- wrk-1 (Ig-like domain-containing protein): (Nematoda Life Stage, in situ reporter) PMID:19341471
- rig-5 (Ig-like domain-containing protein): (L1 larva Ce, in situ reporter) PMID:25603799; (larva Ce, in situ reporter) PMID:25603799; 1 more
- zag-1 (Zinc finger E-box-binding homeobox protein zag-1): (L4 larva Ce, in situ reporter) PMID:32814896
- cam-1 (Tyrosine-protein kinase receptor cam-1): (Nematoda Life Stage, in situ reporter) PMID:10556063
- nkat-1 (Aminotransferase class I/classII large domain-containing protein): (Nematoda Life Stage, in situ reporter) PMID:25594177
- add-1 (Adducin-related protein 1;Class II aldolase/adducin N-terminal domain-containing protein): (Nematoda Life Stage, in situ reporter) PMID:22307086
- tax-6 (Serine/threonine-protein phosphatase 2B catalytic subunit): (Nematoda Life Stage, in situ reporter) PMID:11879652
- rig-6 (Contactin rig-6): (Nematoda Life Stage, in situ reporter) PMID:19341471
- unc-17 (Vesicular acetylcholine transporter unc-17): (Nematoda Life Stage, in situ reporter) PMID:26705699
- ceh-38 (Homeobox protein ceh-38;One cut domain family member): (L4 larva Ce, in situ reporter) PMID:32814896
- ceh-58 (Homeobox domain-containing protein): (L4 larva Ce, expression assay) PMID:32814896
- ceh-44 (Homeobox protein cut-like ceh-44): (L4 larva Ce, expression assay) PMID:32814896
- ceh-48 (One cut domain family member): (L4 larva Ce, in situ reporter) PMID:32814896
- glr-4 (GLutamate Receptor family (AMPA)): (Nematoda Life Stage, in situ reporter) PMID:33378642; (Nematoda Life Stage, in situ reporter) PMID:11222641
- unc-42 (Homeobox protein unc-42): (Nematoda Life Stage, in situ reporter) PMID:33378642; (Nematoda Life Stage, in situ reporter) PMID:26705699; 2 more
- acr-5 (Acetylcholine receptor subunit alpha-type acr-5): (Nematoda Life Stage, in situ reporter) PMID:33378642
- ceh-89 (Homeodomain-only protein): (L4 larva Ce, expression assay) PMID:32814896
- pxf-1 (Rap guanine nucleotide exchange factor;Rap guanine nucleotide exchange factor 2): (Nematoda Life Stage, in situ reporter) PMID:15525675
- grk-2 (G protein-coupled receptor kinase 2): (Nematoda Life Stage, in situ reporter) PMID:28968387
- aat-1 (Large neutral amino acids transporter small subunit 1): (adult Ce, in situ reporter) PMID:32675325
- ace-3 (Carboxylic ester hydrolase): (Nematoda Life Stage, in situ reporter) PMID:26705699
- unc-46 (Lysosome-associated membrane glycoprotein 5): (Nematoda Life Stage, in situ reporter) PMID:27740909
- glr-2 (Glutamate receptor 2): (Nematoda Life Stage, in situ reporter) PMID:11222641; (Nematoda Life Stage, in situ reporter) PMID:15371514
- vem-1 (Protein vem-1): (Nematoda Life Stage, in situ reporter) PMID:15483120
- srv-32 (G-protein coupled receptors family 1 profile domain-containing protein): (Nematoda Life Stage, in situ reporter) PMID:33378642
- lad-2 (Ig-like domain-containing protein;Neuroglian): (Nematoda Life Stage, in situ reporter) PMID:33378642
- ceh-88 (Homeobox domain-containing protein): (L4 larva Ce, in situ reporter) PMID:32814896
- ceh-74 (Homeobox domain-containing protein): (L4 larva Ce, in situ reporter) PMID:32814896
- ceh-30 (Homeobox protein ceh-30): (L4 larva Ce, in situ reporter) PMID:32814896
- ser-2 (G-protein coupled receptors family 1 profile domain-containing protein;Tyramine receptor Ser-2): (Nematoda Life Stage, in situ reporter) PMID:33378642
- sax-3 (Protein sax-3): (Nematoda Life Stage, in situ reporter) PMID:33378642
- ceh-21 (Homeobox protein ceh-21): (L4 larva Ce, in situ reporter) PMID:32814896
- nsy-7 (Transcription factor nsy-7): (L4 larva Ce, in situ reporter) PMID:32814896
- csk-1 (Serine-threonine/tyrosine-protein kinase catalytic domain-containing protein;Tyrosine-protein kinase csk-1): (Nematoda Life Stage, in situ reporter) PMID:12527374
- glr-1 (Glutamate receptor 1): (Nematoda Life Stage, in situ reporter) PMID:7477293; (Nematoda Life Stage, in situ reporter) PMID:33378642; 1 more
- ceh-100 (Homeobox domain-containing protein): (L4 larva Ce, expression assay) PMID:32814896
- rig-1 (neuRonal IGCAM): (Nematoda Life Stage, in situ reporter) PMID:19341471
- cho-1 (High-affinity choline transporter 1): (Nematoda Life Stage, in situ reporter) PMID:26705699; (Nematoda Life Stage, in situ reporter) PMID:33378642
- mgl-1 (G-protein coupled receptors family 3 profile domain-containing protein;putative metabotropic glutamate receptor mgl-1): (Nematoda Life Stage, in situ reporter) PMID:33378642; (Nematoda Life Stage, in situ reporter) PMID:18680713; 2 more
- mpz-1 (PDZ domain-containing protein): (Nematoda Life Stage, in situ reporter) PMID:16890216
- egl-4 (cGMP-dependent protein kinase;cGMP-dependent protein kinase egl-4): (Nematoda Life Stage, in situ reporter) PMID:12495624; (Nematoda Life Stage, in situ reporter) PMID:12571101
- nmr-1 (LITAF domain-containing protein): (Nematoda Life Stage, in situ reporter) PMID:33378642
